Disease: meningococcal meningitis
Species: Homo sapiens
Database: Rat Genome Database disease ontology annotations
Description: A bacterial meningitis that has material basis in Neisseria meningitidis infection.
Identifier: DOID:0080176
Synonyms: meningococcic meningitis
Parent terms: is a Meningococcal Infections; is a bacterial meningitis
Evidence codes: EXP inferred from experiment; IAGP association of genotype and phenotype; IMP mutant phenotype; ISO sequence orthology

Genes annotated directly (10):
- C9 (complement C9): EXP from CTD PMID:9570574
- CD46 (CD46 molecule): IMP PMID:12869763
- CFP (complement factor properdin): EXP from CTD PMID:10909851
- MARCO (macrophage receptor with collagenous structure): ISO PMID:21299846
- MMP13 (matrix metallopeptidase 13): ISO PMID:10430840
- MMP9 (matrix metallopeptidase 9): ISO PMID:10430840
- NOD2 (nucleotide binding oligomerization domain containing 2): susceptibility, IAGP PMID:23691182
- SLC11A1 (solute carrier family 11 member 1): EXP from CTD PMID:16597321
- TLR2 (toll like receptor 2): susceptibility, IAGP PMID:23691182
- TLR4 (toll like receptor 4): susceptibility, IAGP PMID:23691182
